Organism: Gallus gallus
Source: miEAA, miRBase Seed family mature

microRNAs (1):
gga-miR-1748

microRNA set: CUGAGGU
